# Sarcoma, Kaposi

Organism: Homo sapiens
Source: Harmonizome dataset HuGE Navigator Gene-Phenotype Associations
Set type: phenotype
Association: gene-phenotype associations by automated GWAS curation
Measurement: genetic association by text-mining

Genes (27):
CCND1, VEGFA, HLA-DRB1, TNF, IL13, CDKN1A, FCGR3A, HLA-DRB5, EDN1, CCL2, MDM2, IL4, APOE, IL6, TP53, HLA-A, IL12A, HLA-B, CXCR2, IL1A, EDNRB, CXCL8, HLA-DQB1, IL10, IL1B,
HLA-DRB3, HLA-DRB4
